# GO0007190 activation of adenylate cyclase activity

Organism: Mus musculus
Source: miEAA, miRWalk GO mature

microRNAs (15):
- mmu-let-7b-5p
- mmu-miR-136-5p
- mmu-miR-142a-3p
- mmu-miR-149-5p
- mmu-miR-15a-5p
- mmu-miR-181a-5p
- mmu-miR-19b-3p
- mmu-miR-223-3p
- mmu-miR-24-3p
- mmu-miR-26a-5p
- mmu-miR-301b-3p
- mmu-miR-34b-5p
- mmu-miR-503-5p
- mmu-miR-7b-5p
- mmu-miR-9-5p
